Organism: Rattus norvegicus
Source: Gene Ontology annotations
Aspect: molecular function
Evidence codes: IBA biological aspect of ancestor; IDA direct assay; IEA electronic annotation; ISO sequence orthology; TAS traceable author statement

Genes annotated directly (1):
- Aanat: enables, IDA PMID:10451024; TAS PMID:9054387; IEA; IBA; 1 more

GO term: aralkylamine N-acetyltransferase activity
Catalysis of the reaction: a 2-arylethylamine + acetyl-CoA = an N-acetyl-2-arylethylamine + CoA + H+.
Identifier: GO:0004059
Parent terms: is a N-acetyltransferase activity
